Organism: Xenopus laevis
Source: Xenbase phenotype annotations

Genes whose perturbation gives this phenotype (4):
- rhoa.S (ras homolog family member A S homeolog): mRNA injection PMID:34111402
- myc.S (MYC proto-oncogene, bHLH transcription factor S homeolog): mRNA injection PMID:34111402
- myc.L (MYC proto-oncogene, bHLH transcription factor L homeolog): mRNA injection PMID:34111402
- rhoa.L (ras homolog family member A L homeolog): mRNA injection PMID:34111402

Phenotype: increased cell population proliferation in epithelium
An increased occurrence of cell population proliferation in epithelium.
Identifier: XPO:0135512
